# diaminohydroxyphosphoribosylaminopyrimidine deaminase activity

Organism: Aspergillus nidulans FGSC A4
Source: Gene Ontology annotations
Aspect: molecular function
Evidence codes: IBA biological aspect of ancestor

Catalysis of the reaction: 2,5-diamino-6-hydroxy-4-(5-phosphoribosylamino)-pyrimidine + H2O + H+ = 5-amino-6-(5-phosphoribosylamino)uracil + NH4.

Genes annotated directly (1):
- ANIA_09471 (putative DRAP deaminase): enables, IBA

Identifier: GO:0008835
Synonyms: 2,5-diamino-6-(ribosylamino)-4(3H)-pyrimidinone 5'-phosphate deaminase activity
Parent terms: is a hydrolase activity, acting on carbon-nitrogen (but not peptide) bonds, in cyclic amidines; is a deaminase activity
